# PMC10082194-41467 2023 37537 MOESM7 ESM.xlsx-Feuil1-Supplementary Data 5 DNA Damage Repair DDR Gene Lists Used For Filtering Of Whole Exome And RNA Sequencing Data DDR1

Organism: Homo sapiens
Source: Enrichr library Rummagene kinases
Set type: gene sets mined from supplementary tables of open-access papers
Resource: https://rummagene.com/

Genes (287):
MCM5, EPC2, CYREN, MPG, MAP3K20, ANXA1, EME2, RBBP6, ATXN3, UIMC1, UBE2W, DHX9, ACD, MSH2, E2F1, MSH5, RAD54L, UCHL5, ESCO2, RFC2, MCM3, ERCC6L2, DBF4, NABP2, ELK1,
PURA, ERCC5, NAMPT, RECQL5, UBE2D3, RNF111, REV1, RNF113A, ERCC3, UBE2N, EREG, DDX11, ANKRD17, MTA1, RFC1, UBE2A, MAD2L2, APLF, E2F8, ATRIP, DDX11L8, E2F4, UNG, DDB2, ASTE1,
ATF2, ACTR8, RPA1, RPA2, ABCG5, NABP1, CYBA, MME, RP1, ASCC2, RAD51C, UCN, DNM2, ABRAXAS1, MCM9, MGME1, STAR, UFD1, ATF1, ARPC4, RGR, RADX, REV3L, RNF169, MORF4L2,
NEDD4, DCLRE1C, RHBDD1, MAPK13, LZIC, RBX1, RGCC, MORF4L1, E4F1, RAD51D, UBA52, DONSON, DTX3L, UBC, EIF2AK4, DDX12P, ENDOV, ERCC1, MEIOC, RAD23B, ASCC1, NEIL1, MRNIP, ATAD5, ENPP7,
MAP2K4, DMAP1, ATR, ARPC2, REPIN1, RAD9B, DNAJC2, MCM6, MCMDC2, ATM, AQR, MUS81, RFC4, DCLRE1B, RECQL4, ERCC2, MNAT1, DDX39B, DEK, MFAP4, RHOB, ACTL6A, MUC1, NBN, APEX2,
E2F7, MCM2, RBM14-RBM4, RAD51AP1, AEN, NCOA6, ASF1A, MAS1, UBE2B, RAD51B, USP1, RCHY1, MBD4, MCM4, RNASEH2A, RAD17, RAD9A, ACTR2, ALKBH2, DCUN1D3, EGR1, NEIL2, PTTG1, MUTYH, ARPC1A,
RAD51, ACTR5, UPF1, RAC1, MEN1, DSCC1, PTTG3P, DNA2, RAD52, ETAA1, ECT2, METTL3, RMI2, RAD1, EEF1D, ALYREF, ARID3A, METAP1, RAD21, ALKBH5, ATP23, AQP1, MGMT, DTL, RBBP8,
METAP2, ERCC4, CYP2R1, RBMS1, UHRF1, RAD50, PTTG2, ACVRL1, EME1, RECQL, APOBEC1, MSH4, MCM7, EXO1, ABL1, ERCC6, DNAJA3, RAD54B, EID3, MAPK14, MCMBP, RAD23A, MRE11, ESCO1, EEPD1,
UBB, CXCL10, DACH1, UBE2L6, APBB1, DHX36, MCIDAS, RMI1, EMSY, AICDA, MCM8, RAD18, MSH6, RFC3, RBM14, MLH3, RHO, ATG7, RINT1, ALKBH3, RIF1, RNF8, UBE2U, MEIOB, MDM2,
DTD1, MMS22L, MLH1, MSH3, DCLRE1A, ERCC8, MMS19, RFWD3, AP5Z1, ARPC3, RAD21L1, RBL2, MARF1, EIF2S1, RBM17, EGFR, UBE2NL, RDH11, MCRS1, DMC1, EHMT2, AP5S1, DDX1, EXD2, RNF168,
ALKBH1, UBR5, DOT1L, APEX1, MC1R, ALAD, RBBP4, DNMT3B, NEIL3, MCM10, UBE2V2, ACHE, AKT2, DDB1, EP300, LTO1, ATF4, DNMT3A, RNASEH2B, ASCC3, PTPRK, RFC5, NAP1L1, MDM4, APTX,
RBBP7, RHNO1, UBE2T, MDC1, DUT, NASP, REC8, ATRX, AIPL1, ANKLE1, ARPC5, ACTR3

Study: PMC10082194
